microRNA set: observational learning (GO:0098597)
Species: Mus musculus
Database: miEAA, GO Annotations indirect mature

microRNAs (14):
- mmu-miR-103-3p
- mmu-miR-128-3p
- mmu-miR-137-3p
- mmu-miR-149-5p
- mmu-miR-15a-5p
- mmu-miR-17-5p
- mmu-miR-223-3p
- mmu-miR-24-3p
- mmu-miR-301b-3p
- mmu-miR-34b-5p
- mmu-miR-425-5p
- mmu-miR-541-5p
- mmu-miR-758-3p
- mmu-miR-9-5p
